microRNA set: sequestering of neurotransmitter (GO:0042137)
Species: Homo sapiens
Database: miEAA, GO Annotations indirect mature

microRNAs (3):
- hsa-miR-431-5p
- hsa-miR-4639-5p
- hsa-miR-6507-5p
